# Human mastadenovirus F encapsidation protein IVa2 (gene: IVa2)

Organism: Homo sapiens
Source: Enrichr library Virus-Host PPI P-HIPSTer 2020
Set type: human proteins that interact, or are predicted to interact, with a virus or viral protein
Resource: http://phipster.org/

Genes (80):
- ABCA1 (ATP binding cassette subfamily A member 1)
- ABCA10 (ATP binding cassette subfamily A member 10)
- ABCA12 (ATP binding cassette subfamily A member 12)
- ABCA2 (ATP binding cassette subfamily A member 2)
- ABCA3 (ATP binding cassette subfamily A member 3)
- ABCA5 (ATP binding cassette subfamily A member 5)
- ABCA6 (ATP binding cassette subfamily A member 6)
- ABCA7 (ATP binding cassette subfamily A member 7)
- ABCA8 (ATP binding cassette subfamily A member 8)
- ABCA9 (ATP binding cassette subfamily A member 9)
- ABCB1 (ATP binding cassette subfamily B member 1)
- ABCB11 (ATP binding cassette subfamily B member 11)
- ABCB4 (ATP binding cassette subfamily B member 4)
- ABCB5 (ATP binding cassette subfamily B member 5)
- ABCB8 (ATP binding cassette subfamily B member 8)
- ABCB9 (ATP binding cassette subfamily B member 9)
- ABCC1 (ATP binding cassette subfamily C member 1 (ABCC1 blood group))
- ABCC10 (ATP binding cassette subfamily C member 10)
- ABCC11 (ATP binding cassette subfamily C member 11)
- ABCC12 (ATP binding cassette subfamily C member 12)
- ABCC2 (ATP binding cassette subfamily C member 2)
- ABCC3 (ATP binding cassette subfamily C member 3)
- ABCC4 (ATP binding cassette subfamily C member 4 (PEL blood group))
- ABCC5 (ATP binding cassette subfamily C member 5)
- ABCC6 (ATP binding cassette subfamily C member 6)
- ABCC8 (ATP binding cassette subfamily C member 8)
- ABCC9 (ATP binding cassette subfamily C member 9)
- ABCD2 (ATP binding cassette subfamily D member 2)
- ABCE1 (ATP binding cassette subfamily E member 1)
- ABCF2 (ATP binding cassette subfamily F member 2)
- ABCG2 (ATP binding cassette subfamily G member 2 (JR blood group))
- ABCG4 (ATP binding cassette subfamily G member 4)
- ABCG5 (ATP binding cassette subfamily G member 5)
- ABCG8 (ATP binding cassette subfamily G member 8)
- AK9 (adenylate kinase 9)
- ALB (albumin)
- ATM (ATM serine/threonine kinase)
- BRCA1 (BRCA1 DNA repair associated)
- CD8A (CD8 subunit alpha)
- CDK2 (cyclin dependent kinase 2)
- CFTR (CF transmembrane conductance regulator)
- CHTF18 (chromosome transmission fidelity factor 18)
- CSNK2A1 (casein kinase 2 alpha 1)
- CTNNB1 (catenin beta 1)
- DHX15 (DEAH-box helicase 15)
- ELAVL1 (ELAV like RNA binding protein 1)
- ESR1 (estrogen receptor 1)
- EZR (ezrin)
- GRB2 (growth factor receptor bound protein 2)
- LILRB1 (leukocyte immunoglobulin like receptor B1)
- MSH2 (mutS homolog 2)
- MSN (moesin)
- NPM1 (nucleophosmin 1)
- OPA1 (OPA1 mitochondrial dynamin like GTPase)
- PAICS (phosphoribosylaminoimidazole carboxylase and phosphoribosylaminoimidazolesuccinocarboxamide synthase)
- RAD23B (RAD23 nucleotide excision repair protein B)
- SFN (stratifin)
- SQSTM1 (sequestosome 1)
- SRC (SRC proto-oncogene, non-receptor tyrosine kinase)
- STAT1 (signal transducer and activator of transcription 1)
- STAT3 (signal transducer and activator of transcription 3)
- SUMO1 (small ubiquitin like modifier 1)
- SUMO2 (small ubiquitin like modifier 2)
- TAP1 (transporter 1, ATP binding cassette subfamily B member)
- TAP2 (transporter 2, ATP binding cassette subfamily B member)
- TARS1 (threonyl-tRNA synthetase 1)
- TERF2 (telomeric repeat binding factor 2)
- TK1 (thymidine kinase 1)
- TRIB3 (tribbles pseudokinase 3)
- UBB (ubiquitin B)
- UBC (ubiquitin C)
- UBD (ubiquitin like modifier D)
- VCAM1 (vascular cell adhesion molecule 1)
- VCP (valosin containing protein)
- YWHAB (tyrosine 3-monooxygenase/tryptophan 5-monooxygenase activation protein beta)
- YWHAE (tyrosine 3-monooxygenase/tryptophan 5-monooxygenase activation protein epsilon)
- YWHAG (tyrosine 3-monooxygenase/tryptophan 5-monooxygenase activation protein gamma)
- YWHAH (tyrosine 3-monooxygenase/tryptophan 5-monooxygenase activation protein eta)
- YWHAQ (tyrosine 3-monooxygenase/tryptophan 5-monooxygenase activation protein theta)
- YWHAZ (tyrosine 3-monooxygenase/tryptophan 5-monooxygenase activation protein zeta)
